# negative regulation of interleukin-23 production

Organism: Canis lupus familiaris
Source: Gene Ontology annotations
Aspect: biological process
Evidence codes: IEA electronic annotation

Any process that stops, prevents, or reduces the frequency, rate, or extent of interleukin-23 production.

Genes annotated directly (1):
- TLR4 (toll like receptor 4): involved in, IEA

Identifier: GO:0032707
Synonyms: down regulation of interleukin-23 production; down-regulation of interleukin-23 production; downregulation of interleukin-23 production; negative regulation of IL-23 production
Parent terms: is a negative regulation of cytokine production; is a regulation of interleukin-23 production
Regulates: negatively regulates interleukin-23 production
